microRNA set: fructose metabolic process (GO:0006000)
Species: Mus musculus
Database: miEAA, GO Annotations indirect mature

microRNAs (6):
- mmu-miR-412-3p
- mmu-miR-15a-5p
- mmu-miR-34b-5p
- mmu-miR-1983
- mmu-miR-541-5p
- mmu-miR-122-5p
